GO term: cholesterol 7-alpha-monooxygenase activity
Species: Xenopus tropicalis
Database: Gene Ontology annotations
Description: Catalysis of the reaction: cholesterol + O2 + reduced [NADPH--hemoprotein reductase] = 7alpha-hydroxycholesterol + H+ + H2O + oxidized [NADPH--hemoprotein reductase].
Identifier: GO:0008123
Synonyms: cholesterol 7-alpha-hydroxylase activity
Parent terms: is a steroid 7-alpha-hydroxylase activity; is a oxidoreductase activity, acting on paired donors, with incorporation or reduction of molecular oxygen, reduced flavin or flavoprotein as one donor, and incorporation of one atom of oxygen
Aspect: molecular function
Evidence codes: IBA biological aspect of ancestor; IEA electronic annotation

Genes annotated directly (1):
- cyp7a1 (cytochrome P450 family 7 subfamily A member 1): enables, IEA; IBA
